Organism: Homo sapiens
Source: Enrichr library Rare Diseases AutoRIF ARCHS4 Predictions
Set type: genes associated with a disease
Resource: https://amp.pharm.mssm.edu/geneshot/

Genes (200):
BHMT, CYP2C19, SULT2A1, UROC1, HMGCS2, AADAC, APOA5, RGN, EPHX1, CFB, ENTPD5, CYP2A6, F11, SLC39A14, DPYS, ITIH1, ASGR2, SLC38A3, APOC2, ALDH4A1, ACO1, AMBP, ABCG5, C6, ITIH4,
SLC28A1, AOX1, OIT3, FCN2, PROS1, SERPING1, RBP5, ORM1, AGXT2, APOC1, LDHD, UGT2B4, SELENOP, F2, ADI1, MTARC2, RP4-608O15.3, ANGPTL3, APOF, GPT, CFHR2, SLC22A1, POR, RP11-35N6.6, RP5-966M1.6,
HRG, APOH, TMT1A, H6PD, MLXIPL, PLA2G12B, LPA, PCK2, F12, ACSM2A, CPB2, GLUD1, RP11-400G3.5, SLC25A47, C3, SLC2A2, TMPRSS6, CYP2E1, UGT2B10, CYP2D6, GYS2, CFHR1, C3P1, AFM, FGG,
ABCB4, SHMT1, SEC16B, SERPINF2, NR1I2, HPX, PAH, PON1, PGLYRP2, BAAT, FMO5, ADH4, GBP7, GLYCTK, ACSM5, FTCD, ADH6, CES1, APOC3, TFR2, MBL2, SLC22A7, HAO2, C4B, UGT1A4,
CYP4F2, SLC10A1, G6PC1, HABP2, PLGLB2, SERPINA1, HPD, PRODH2, AKR1C4, C8B, UGT1A9, MTND4P20, ADH1A, SUCLG2, FMO3, VTN, C4BPA, SLCO1B1, HNF4A, CERS2, STBD1, ABCG8, INHBC, APCS, ALB,
C2, HPN, BHMT2, CFHR5, EHHADH, GJB1, CYP2C9, OTC, CYP4A22, SCP2, GNMT, FGL1, KNG1, NAT2, SERPINA4, C9, ANG, NR1H4, F9, ADH1C, ACOT12, ACAT1, UGT1A3, TDO2, UGT2B7,
MST1, ARG1, SAA4, PCK1, CYP2C18, ADH1B, PLG, HGD, HP, SERPIND1, HGFAC, ABCB11, PROC, MAT1A, SLC27A2, HAO1, FGB, RBP4, ACSM2B, ACOX2, CFHR4, OAF, CFI, SERPINC1, CYP2J2,
PC, C1S, APOC4-APOC2, HPR, GLYAT, CYP2C8, CPN2, CFH, F13B, TF, CFHR3, TAT, ORM2, ASL, HSD17B6, F7, AGXT, ITIH3, CYP8B1, FGA, IGFALS, CYP4A11, A1CF, C4A, C8A

Set: LCHAD deficiency
